# sequence-specific dna binding transcription factor activity

Organism: Homo sapiens
Source: Harmonizome dataset GO Molecular Function Annotations
Set type: molecular function
Association: gene-molecular function associations from curated gene annotations
Measurement: association by literature curation

Interacting selectively and non-covalently with a specific DNA sequence in order to modulate transcription. The transcription factor may or may not also interact selectively with a protein or macromolecular complex. (Gene Ontology, GO_0003700)

Genes (1057):
AATF, AEBP1, AEBP2, AFF1, AFF4, AHCTF1, AHR, AIRE, AKNA, ALX1, ALX4, ANKRD30A, AR, ARHGAP35, ARID3A, ARID3B, ARID4A, ARID5B, ARNT, ARNT2, ARX, ASCL1, ASCL2, ATF1, ATF2,
ATF3, ATF4, ATF5, ATF6, ATF6B, ATF7, ATOH1, BACH1, BACH2, BARHL1, BARHL2, BARX1, BARX2, BATF, BATF2, BATF3, BCL11A, BCL11B, BCL3, BCL6, BHLHA15, BHLHE22, BHLHE40, BHLHE41, BLZF1,
BMAL1, BMAL2, BMPR1A, BNC1, BRD8, BSX, BTAF1, BTG2, BUD31, CAPN15, CARF, CBFA2T2, CBFA2T3, CBFB, CBL, CC2D1A, CC2D1B, CDX1, CDX2, CDX4, CEBPA, CEBPB, CEBPD, CEBPE, CEBPG,
CEBPZ, CGGBP1, CHCHD3, CIRSR, CITED1, CITED2, CLOCK, CNBP, CNOT7, CNOT8, CREB1, CREB3, CREB3L1, CREB3L2, CREB3L3, CREB3L4, CREB5, CREBBP, CREBL2, CREBRF, CREBZF, CREM, CRX, CSRNP1, CSRNP2,
CSRNP3, CTBP1, CTCF, CTCFL, CTNNB1, CUX1, DACH1, DBP, DDIT3, DDN, DLX2, DLX3, DLX4, DLX5, DLX6, DMBX1, DMRT1, DMRT2, DMRT3, DMRTA1, DMRTA2, DMRTB1, DMRTC2, DMTF1, DRAP1,
E2F1, E2F2, E2F3, E2F4, E2F5, E2F6, E2F7, E2F8, E4F1, EAF2, EBF1, ECSIT, EDF1, EGR1, EGR2, EGR3, EGR4, EHF, ELF1, ELF2, ELF3, ELF4, ELF5, ELK1, ELK3,
ELK4, EN1, ENO1, EOMES, EPAS1, ERF, ERG, ESR1, ESR2, ESRRA, ESRRB, ESRRG, ESX1, ETS1, ETS2, ETV1, ETV2, ETV3, ETV3L, ETV4, ETV5, ETV6, ETV7, EVX1, FBXW7,
FEV, FLI1, FOS, FOSB, FOSL1, FOSL2, FOXA1, FOXA2, FOXA3, FOXB1, FOXB2, FOXC1, FOXC2, FOXD1, FOXD2, FOXD3, FOXD4, FOXD4L1, FOXD4L3, FOXD4L4, FOXD4L5, FOXD4L6, FOXE1, FOXE3, FOXF1,
FOXF2, FOXG1, FOXH1, FOXI1, FOXI2, FOXI3, FOXJ1, FOXJ2, FOXJ3, FOXK1, FOXK2, FOXL1, FOXL2, FOXM1, FOXN1, FOXN2, FOXN3, FOXN4, FOXO1, FOXO3, FOXO4, FOXP1, FOXP2, FOXP3, FOXP4,
FOXQ1, FOXR1, FOXR2, FOXS1, FUBP1, FUBP3, GABPA, GABPB1, GAS7, GATA1, GATA2, GATA3, GATA4, GATA5, GATA6, GATAD1, GATAD2A, GATAD2B, GBX2, GCFC2, GCM1, GFI1, GLI1, GLI2, GLI3,
GLI4, GLIS1, GLIS2, GLIS3, GLMP, GMEB1, GPBP1, GPBP1L1, GPER1, GRHL1, GRHL2, GRHL3, GSC2, GSX1, GTF2H3, GTF2H4, GTF2I, GTF2IRD1, GZF1, HAND1, HAND2, HCFC1, HDAC1, HDAC2, HELT,
HES1, HES5, HES6, HEY1, HEY2, HEYL, HHEX, HIC1, HIF1A, HIF3A, HINFP, HIRA, HLF, HMG20A, HMGA2, HMGB1, HMGB2, HNF1A, HNF1B, HNF4A, HNF4G, HNRNPAB, HNRNPK, HOMEZ, HOXA10,
HOXA13, HOXA2, HOXA3, HOXA4, HOXA5, HOXA6, HOXA7, HOXB2, HOXB3, HOXB4, HOXB5, HOXB6, HOXB7, HOXB8, HOXC11, HOXC13, HOXC4, HOXC5, HOXC6, HOXC8, HOXD10, HOXD13, HOXD3, HOXD4, HOXD8,
HOXD9, HR, HSF1, HSF2, HSF4, HSF5, ID1, ID3, IFI16, IKZF1, IKZF3, IKZF4, INSM1, IRF1, IRF2, IRF3, IRF4, IRF5, IRF6, IRF7, IRF8, IRF9, JDP2, JUN, JUNB,
JUND, KAT7, KDM1A, KDM3A, KDM5A, KDM5B, KLF1, KLF10, KLF11, KLF12, KLF15, KLF16, KLF17, KLF2, KLF3, KLF4, KLF5, KLF7, KLF9, KMT2A, KMT2B, L3MBTL1, L3MBTL4, LBX1, LCOR,
LEF1, LHX1, LHX6, LMO2, LMO4, LMX1B, LZTR1, LZTS1, MAF, MAFA, MAFB, MAFF, MAFG, MAFK, MAX, MAZ, MBD1, MECOM, MECP2, MED1, MEF2A, MEF2C, MEF2D, MEIS1, MEIS2,
MEIS3, MEOX1, MEOX2, MESP1, MESP2, MGA, MITF, MIXL1, MKX, MLLT10, MLX, MLXIP, MLXIPL, MMP14, MNT, MNX1, MRTFA, MRTFB, MSC, MSGN1, MSL3, MSRB2, MSX1, MSX2, MTA1,
MTA2, MTA3, MTF1, MXD1, MYB, MYBL1, MYBL2, MYC, MYCL, MYCN, MYF5, MYF6, MYNN, MYOCD, MYOD1, MYOG, MYPOP, MYRF, MYT1, MYT1L, MZF1, NACC2, NANOG, NCOR1, NEUROD1,
NEUROD2, NEUROD6, NEUROG1, NEUROG3, NFAT5, NFATC1, NFATC2, NFATC3, NFATC4, NFE2, NFE2L1, NFE2L2, NFE2L3, NFIA, NFIB, NFIC, NFIL3, NFIX, NFKB1, NFKB2, NFX1, NFXL1, NFYA, NFYB, NFYC,
NHLH1, NKX2-1, NKX2-2, NKX2-5, NKX2-6, NKX2-8, NKX3-1, NKX3-2, NKX6-1, NKX6-2, NOBOX, NOCT, NOTCH1, NPAS1, NPAS2, NPAS4, NR0B1, NR0B2, NR1D1, NR1D2, NR1H2, NR1H3, NR1H4, NR1I2, NR1I3,
NR2C1, NR2C2, NR2E1, NR2E3, NR2F1, NR2F2, NR2F6, NR3C1, NR3C2, NR4A1, NR4A2, NR4A3, NR5A1, NR5A2, NR6A1, NRF1, NRL, OLIG2, ONECUT1, ONECUT2, ONECUT3, OTX1, OTX2, OVOL1, OVOL2,
OVOL3, PA2G4, PAX2, PAX3, PAX4, PAX5, PAX6, PAX7, PAX8, PAX9, PAXBP1, PBX1, PBX2, PBX3, PBX4, PCGF2, PCGF6, PDX1, PEG3, PFDN1, PGBD1, PGR, PHB1, PHF1, PHF5A,
PHOX2A, PHOX2B, PHTF1, PITX1, PITX2, PITX3, PKNOX1, PLAG1, PLAGL1, PLAGL2, PLSCR1, POU1F1, POU2F1, POU2F2, POU2F3, POU3F1, POU3F2, POU3F3, POU3F4, POU4F1, POU4F2, POU4F3, POU5F1, POU5F1B, POU5F2,
POU6F1, POU6F2, PPARA, PPARD, PPARG, PRDM1, PRDM2, PRDM5, PROX1, PRRX2, PTF1A, PTGER3, PTH, PTTG1, PURA, PURB, RARA, RARB, RARG, RAX, RB1, RBPJ, RBPJL, RCAN1, RCOR1,
RCOR2, REL, RELA, RELB, RERE, REST, REXO4, RFX1, RFX2, RFX3, RFX4, RFX5, RFX6, RFX7, RFX8, RFXANK, RFXAP, RHOXF1, RNF4, RORA, RORC, RREB1, RUNX1, RUNX1T1, RUNX2,
RUNX3, RXRA, RXRB, RXRG, SALL1, SATB1, SCAND1, SCAND3, SCMH1, SCML1, SCML2, SCRT1, SCRT2, SHOX, SIM1, SIM2, SIN3A, SIX1, SIX2, SIX3, SIX4, SIX6, SKIL, SLC26A3, SLC2A4RG,
SLC30A9, SMAD1, SMAD2, SMAD3, SMAD4, SMAD5, SMAD6, SMAD7, SMAD9, SNAI1, SNAI2, SNAI3, SNAPC2, SNAPC4, SNAPC5, SOHLH1, SOX1, SOX10, SOX11, SOX12, SOX13, SOX14, SOX15, SOX17, SOX18,
SOX2, SOX21, SOX3, SOX4, SOX5, SOX6, SOX7, SOX8, SOX9, SP1, SP140, SP2, SP3, SP4, SPDEF, SPEN, SPI1, SPIB, SPIC, SPZ1, SREBF1, SREBF2, SRF, SRY, ST18,
STAT1, STAT2, STAT3, STAT4, STAT5A, STAT5B, STAT6, STK16, SUB1, SUPT4H1, SUPT6H, TADA2A, TADA3, TAF10, TAF12, TAF13, TAF1B, TAF4, TAF4B, TAF5, TAF5L, TAF6, TAF7, TAL1, TARDBP,
TBP, TBPL2, TBR1, TBX1, TBX10, TBX15, TBX18, TBX19, TBX2, TBX20, TBX21, TBX22, TBX3, TBX4, TBX5, TBX6, TBXT, TCEAL1, TCF12, TCF15, TCF19, TCF21, TCF25, TCF3, TCF4,
TCF7, TCF7L1, TCF7L2, TCFL5, TEAD1, TEAD2, TEAD3, TEAD4, TEF, TFAM, TFAP2A, TFAP2B, TFAP2C, TFAP2D, TFAP2E, TFAP4, TFCP2, TFCP2L1, TFDP1, TFDP2, TFDP3, TFE3, TFEB, TFEC, TGIF1,
THRA, THRB, TLE4, TMEM229A, TP53, TP63, TP73, TRERF1, TRIM22, TRIM25, TRIM28, TRIM29, TRPS1, TSC22D1, TSC22D2, TSC22D3, TSC22D4, TULP4, TWIST1, TWIST2, TXK, UBN1, UBN2, UBP1, UHRF1,
USF1, USF2, VAV1, VAX1, VAX2, VDR, VSX1, WNT5A, WT1, XBP1, YBX1, YBX3, YEATS4, YLPM1, YY1, ZBTB14, ZBTB16, ZBTB17, ZBTB18, ZBTB20, ZBTB25, ZBTB35, ZBTB38, ZBTB4, ZBTB48,
ZC3H8, ZEB1, ZFAT, ZFHX3, ZFP1, ZFP14, ZFP2, ZFP28, ZFP3, ZFP30, ZFP36L1, ZFP36L2, ZFP37, ZFP42, ZFP69B, ZFP82, ZFP90, ZFPM1, ZFPM2, ZGLP1, ZGPAT, ZHX1, ZHX2, ZHX3, ZIC1,
ZIC2, ZIC3, ZIC5, ZIM2, ZIM3, ZKSCAN1, ZKSCAN2, ZKSCAN3, ZKSCAN4, ZKSCAN5, ZKSCAN7, ZKSCAN8, ZNF117, ZNF12, ZNF121, ZNF132, ZNF133, ZNF134, ZNF135, ZNF138, ZNF14, ZNF140, ZNF146, ZNF148, ZNF154,
ZNF155, ZNF157, ZNF16, ZNF165, ZNF174, ZNF175, ZNF18, ZNF182, ZNF189, ZNF19, ZNF197, ZNF2, ZNF202, ZNF205, ZNF207, ZNF213, ZNF215, ZNF217, ZNF219, ZNF224, ZNF226, ZNF227, ZNF229, ZNF23, ZNF232,
ZNF234, ZNF235, ZNF239, ZNF24, ZNF250, ZNF251, ZNF256, ZNF26, ZNF260, ZNF263, ZNF267, ZNF268, ZNF274, ZNF28, ZNF281, ZNF283, ZNF286A, ZNF286B, ZNF287, ZNF292, ZNF30, ZNF300, ZNF302, ZNF311, ZNF317,
ZNF320, ZNF322, ZNF334, ZNF33A, ZNF33B, ZNF345, ZNF35, ZNF350, ZNF354A, ZNF354B, ZNF354C, ZNF367, ZNF37A, ZNF383, ZNF391, ZNF394, ZNF396, ZNF397, ZNF41, ZNF415, ZNF420, ZNF429, ZNF43, ZNF432, ZNF436,
ZNF444, ZNF445, ZNF446, ZNF449, ZNF45, ZNF454, ZNF461, ZNF470, ZNF471, ZNF483, ZNF484, ZNF488, ZNF490, ZNF493, ZNF496, ZNF500, ZNF501, ZNF514, ZNF518A, ZNF518B, ZNF528, ZNF534, ZNF536, ZNF540, ZNF544,
ZNF546, ZNF565, ZNF568, ZNF571, ZNF573, ZNF576, ZNF577, ZNF585A, ZNF585B, ZNF600, ZNF605, ZNF606, ZNF607, ZNF611, ZNF615, ZNF616, ZNF621, ZNF623, ZNF624, ZNF628, ZNF629, ZNF630, ZNF639, ZNF641, ZNF655,
ZNF658, ZNF665, ZNF668, ZNF677, ZNF681, ZNF696, ZNF699, ZNF7, ZNF71, ZNF726, ZNF74, ZNF746, ZNF750, ZNF75D, ZNF770, ZNF780A, ZNF780B, ZNF782, ZNF789, ZNF790, ZNF808, ZNF81, ZNF814, ZNF816, ZNF83,
ZNF835, ZNF836, ZNF841, ZNF85, ZNF879, ZNF880, ZNF90, ZNF91, ZNF92, ZNF93, ZRANB2, ZSCAN1, ZSCAN10, ZSCAN16, ZSCAN18, ZSCAN2, ZSCAN20, ZSCAN21, ZSCAN22, ZSCAN23, ZSCAN25, ZSCAN26, ZSCAN29, ZSCAN30, ZSCAN31,
ZSCAN32, ZSCAN4, ZSCAN5A, ZSCAN5B, ZSCAN9, ZXDA, ZXDC

Link: http://amigo.geneontology.org/amigo/term/GO:0003700
